Thyroid Cancer Metastatic
Homo sapiens, Harmonizome dataset DisGeNET Gene-Disease Associations

Link: https://www.disgenet.org/browser/0/1/0/C1096666
Set type: disease
Association: gene-disease associations curated from genetic association studies
Measurement: genetic association by data aggregation from genome-wide association and other genetic association studies

Genes (15):
- CDKN1C (cyclin dependent kinase inhibitor 1C)
- ELN (elastin)
- GPD2 (glycerol-3-phosphate dehydrogenase 2)
- GTF2I (general transcription factor IIi)
- GTF2IRD1 (GTF2I repeat domain containing 1)
- ICAM1 (intercellular adhesion molecule 1)
- MAP2K1 (mitogen-activated protein kinase kinase 1)
- MAP2K2 (mitogen-activated protein kinase kinase 2)
- NME1 (NME/NM23 nucleoside diphosphate kinase 1)
- SMUG1 (single-strand-selective monofunctional uracil-DNA glycosylase 1)
- TG (thyroglobulin)
- TSG101 (tumor susceptibility 101)
- TSHR (thyroid stimulating hormone receptor)
- TXNRD2 (thioredoxin reductase 2)
- VEGFA (vascular endothelial growth factor A)
